ERK2/MAPK1
Homo sapiens, PTMsigDB

Category: kinase substrate sites curated by PhosphoSitePlus

Substrates and sites (233):
- ABI1: S410; S183; S225; S267; T394; S392; S216; T265
- ADAM17: T735
- ADD1: S358; S669; S707; S355
- ADD2: S600; S596; S592
- AKAP4: T265
- ALOX5: S664
- APBB1: T709; S175; S347; S287
- AR: S516
- ARHGEF2: T679
- ARRB1: S412
- ARRB2: S14; T276
- ASB2: S371
- ATF2: T71
- BAD: S75
- BANP: T337; T352
- BCL2: T74; S87; T56
- BCL2L11: S69
- BCL6: S333; S343
- BMF: S74; S77
- BRAF: T401; T753
- CAD: T456
- CALD1: S534
- CAPN2: S50
- CASP8: S387
- CASP9: T125
- CCDC88A: S233; S237
- CCNB1: S126; S128
- CDC73 (cell division cycle 73): S465
- CDCA5: S209; S79
- CDK2: T160
- CDKN1A (cyclin dependent kinase inhibitor 1A): S98; S130; T57
- CDKN1B: T187; S10; S178
- CEBPA: S21
- CEBPB: T235
- CENPE (centromere protein E): S2654; S2608; S2639; S2605
- CEP55: S425; S428
- CIC: S1389; S1409
- CIITA (class II major histocompatibility complex transactivator): S280; S288
- CITED2: T166; S85; T175
- COPS6: S148
- CREBBP (CREB binding lysine acetyltransferase): S93
- CRTC2: S238
- CRTC3: S391
- CSNK2A1: S362; T360
- CTNND1 (catenin delta 1): T906; T310; T308
- CTTN: S405; S418
- DAPK1: S734
- DAZAP1 (DAZ associated protein 1): T315; T269
- DHPS: S233
- DLG2: S323
- DMTN: S96; S90
- DNM1L: S616
- DNMT3A: S255
- DUSP1: S323; S296
- DUSP16: S446
- DUSP5: S346; T321; S376
- DUSP6: S159; S197
- DYRK1B: S421
- EGFR: T693
- EIF2AK2: T451
- EIF2S1: S52
- EIF4EBP1: S65; T70; T37; T46
- EIF4G1: S1232
- ELK1: S383
- EP300 (EP300 lysine acetyltransferase): T1960; S2279; T317; S2366; T938; S2315; S2039; S1038
- EPAS1 (endothelial PAS domain protein 1): S672
- ERBB2 (erb-b2 receptor tyrosine kinase 2): T701
- ERF: T526; S161; S251; S246
- ERG (ETS transcription factor ERG): S96; S215
- ESPL1: S1126
- ESR1: S104; S118; S106
- ETS1: T38
- EWSR1 (EWS RNA binding protein 1): T79
- EXOC7: S250
- FBXW7: S176; T205
- FGFR1: S777
- FGFR2: S780
- FHOD1: S498
- FOS (Fos proto-oncogene, AP-1 transcription factor subunit): T232
- FOSL2 (FOS like 2, AP-1 transcription factor subunit): T322; S320
- FOXO3: S294; S425; S12; S344
- GAB1: T476
- GAB2: S623
- GATA6: S266
- GLE1 (GLE1 RNA export mediator): S99; T102; S93; S92; S88
- GLRA1: S408
- GORASP2: T222; T225
- GRB10: S476; S150
- GSK3B: T43
- GTF2I: S633; S627
- HDAC6: T1031
- HECTD3: T157
- HELLS: S503
- HIF1A: S643; S641
- HNRNPK: S284
- HSF1: S326
- HSF4: S298
- IER3: T18
- IL2RB: T476
- IRS1: S636; S639
- JUN: S73; S63
- KDM4B: S566; S352; T1065; S622; T305
- KLF8: S48
- KRT8: S432
- L1CAM: S1204; S1248
- LCK: S59
- LIFR: S1044
- LIN28A: S200
- LYL1: S36
- MAFA: S14; S65
- MAP2K1 (mitogen-activated protein kinase kinase 1): T292; T286; T386
- MAPK1: S246
- MAPK7: T733
- MAPKAPK2: S272; S9; T222; T25; T334
- MAPKAPK5: T182
- MAPT: T231; S199; S396; S404; T153; S191; S46; S202; T217; T50; T181; T175; T212; T205; S422; S235
- MARCKS: S46
- MBP: T232
- MCL1: T163
- MCRIP1 (MAPK regulated corepressor interacting protein 1): T30; S21
- MCTS1: T81
- MDM2: S166
- MED1: T1457; T1032
- MED14: S986
- METTL3: S43; S525; S50
- MITF: S73
- MKNK1: T255
- MRTFA: S454
- MTMR2: S58
- MYC: T58; S62
- MYCN: S62
- MYLK: S1779
- NANOG: S52; S65
- NCAM1: T803
- NCF1: S345
- NCF2: T233
- NCOA1: T1179; S1185; S395
- NCOA2 (nuclear receptor coactivator 2): S736
- NCOA6: S884
- NDEL1: T219; T245
- NEFL (neurofilament light chain): T21
- NFATC4: S676
- NOS3: S600
- NOX5 (NADPH oxidase 5): S498
- NOXA1: S282
- NR3C2: S196; S263; S227; S361; S287; S238
- NR4A1: S431
- NR5A1 (nuclear receptor subfamily 5 group A member 1): S203
- NUP153: T388; T369; S516; S257; S338; S320; S529; S334; T413; S522
- NUP214: S1809; S1710
- NUP50: S315; S221
- PARP1: S372; T373
- PARVA: S4; S8
- PCBP2: S272; T213; S173; S189
- PDE4B: S659; S487
- PDE4C: S535
- PDE4D: S413; S579; S490
- PDX1: S66; S61
- PGK1: S203
- PGR: S294
- PITPNM1: T1223; T794
- PKM: S37
- PLA2G4A: S505
- PLCB1: S982
- PML: T28; S527; S530; S38; S36; S40
- POU5F1: T118; S111; S355
- PPARG: S112
- PRDX6 (peroxiredoxin 6): T177
- PTPN12: S571
- PTPN7: S93; T66
- PTPRCAP: S163
- PXN (paxillin): S83; S126; S130
- RAMAC: S36
- RBM17: S222; T71
- REST (RE1 silencing transcription factor): S861; S864
- RGS19: S151
- RORA: T128
- RORC: S205
- RPS3 (ribosomal protein S3): T42
- RPS6KA1: T573
- RPS6KA3: Y529; Y488
- RPS6KA5: S360; T581
- RPS6KB1: S447; T444; S434
- RPTOR: S696; S863; S8
- RRAS2 (RAS related 2): S186
- RUNX1: S276; T300; S303; S462; S293
- RXRA: S260
- SH2B1: S96
- SHARPIN: S165
- SHC4: T159
- SHOC2: T507
- SLC6A4: T616
- SLC9A1 (solute carrier family 9 member A1): S726; S693; S770; T779; S771; S723; S785
- SMAD1: S195; S187; S206; S214
- SMAD2: S255; S250; S245; T220
- SMAD3: T179; S213; S208; S204
- SNAI1: S104; S82
- SNAI2: S87; S104
- SORBS3: S188
- SOS1: S1178; S1197; S1193; S1132; S1167
- SP1: S59; T739; T453
- SP3: S73
- SPHK1: S225
- SPHK2: T614; S387
- SREBF1: S117; T81; S93
- SREBF2: S432; S455
- STAT3: S727
- STAT5A: S780
- STIM1: S608; S575; S621
- STMN3: S68
- TAB1: S438
- TAGLN2: S145
- TCF3: S359; S352; T355
- TERF2: S365
- TFAM: S177
- TGS1: S298
- TH: S58; S62; S31
- THRB: S142
- TOB1: S154; S152; S164
- TOP2A: S1247; S1361; S1354; S1393; S1213
- TP53: S15; T55
- TP53BP2: S827
- TPD52: S40
- TPPP: S18; S160
- TRAP1: S511
- TSC2: S664
- TTK: S821
- TWIST1: S68
- TXNIP: T349
- WASF2: S308; S296
- WTAP: S341; S306; T148
- WWC1 (WW and C2 domain containing 1): S548; S542
- YTHDF2: S39; T381
